MGI Mammalian Phenotype Level 4 2024
Organism: Mus musculus
Source: Enrichr
Each entry lists genes associated with a phenotype.

Abnormal Type I Hypersensitivity Reaction MP:0002531: Fcgr2b, FCGR1A, Vamp8, Tbxa2r, Il13, Ormdl3, Ltc4s
Abnormal Umami Taste Sensitivity MP:0004213: Calhm3, Gnat3, Tas1r1, Tas1r3, Pou2f3, Trpm5
Abnormal Umbilical Artery Morphology MP:0003230: Bmp5, Cdh5, Kctd10, Ramp2, Hoxa13, Tbx4, Dll4
Abnormal Umbilical Vein Topology MP:0013985: Brd2, Tcf7l2, H13, Rpgrip1l, Adcy9, Atp11a, Cert1
Abnormal Ureter Smooth Muscle Morphology MP:0011426: Bmp4, Dlg1, Scarb2, Pdgfra, Clmp, Tshz3, Lifr
Abnormal Ureteric Bud Elongation MP:0010982: Bmp4, Ret, Bag6, Grem1, Bcl2, Pbx1
Abnormal Ureteric Bud Tip Morphology MP:0011760: Emx2, Wnt11, Greb1l, Plxnb2, Tcf21, Spry1
Abnormal Urethra Morphology MP:0000537: Efnb2, Nmnat2, Nog, Fgf10, Trappc9, TP53BP2, Fgfr2
Abnormal Urinary Bladder Detrusor Smooth Muscle Morphology MP:0011774: Cavin1, Cald1, Myocd, Slc3a1, Htr3a, TP63
Abnormal Urine Catecholamine Level MP:0011478: Chga, Fto, Prkaa2, Calca, Lep, Pdc
Abnormal Vascular Permeability MP:0001619: Robo4, Cdh5, Kit, Crhr2, Nr4a1, Ptgdr, Pgf
Abnormal Vena Cava Morphology MP:0006062: Med1, Invs, Slc20a2, Gdf1, Pitx2, Pax3
Abnormal Ventral Coat Pigmentation MP:0008237: Kitl, Kit, a, Pax3, Tbx19, Usf2
Abnormal Ventral Striatum Morphology MP:0004103: Reln, Sox1, Gsx2, Arx, Htt, Ebf1, Zfp503
Abnormal Vertebral Artery Origin MP:0013996: Npat, Sh3pxd2a, H13, Rpgrip1l, MORC2, Psph
Abnormal Vertebral Epiphyseal Plate Morphology MP:0006394: Nppc, Vangl2, Sfrp2, Lasp1, Npr3, Aktip, Acp5, Fgfr3
Abnormal Vestibular Hair Cell Morphology MP:0002623: Vangl2, Srrm4, Gfi1, Cacng2, Ankrd6, Pou4f3
Abnormal Vestibular Labyrinth Morphology MP:0004427: Ntrk2, Eya1, Kcnq1, Lmx1a, Tbx10, S1pr2, Slc4a11, Hmx3
Abnormal Vestibular Saccular Macula Morphology MP:0004330: Atf2, Dlx5, Gbx2, Otog, Atg4b, Hoxa1, Pax2
Abnormal Vestibulocochlear Nerve Morphology MP:0001072: Nrp1, Ntrk2, Tbx1, Meis2, Eya1, Erbb4, Otulin
Abnormal Vibrissa Number MP:0009003: Eda, Foxc1, Sox18, Hr, Bmp7, Edar, Fgfr2, Gli3
Abnormal Visceral Yolk Sac Mesenchyme Morphology MP:0020516: Bmp4, Foxf1, Fgfr1, Tbx20, Otx2, Setd2
Abnormal Vitamin A Level MP:0011232: Rbp7, Dgat1, Abca4, Lrat, Stra6, Bco1, Adh7
Abnormal Vitamin A Metabolism MP:0011233: Cyp26b1, Retsat, Aldh1a2, Rdh10, Lrat, Plin2, Stra6, Rpe65
Abnormal Vitamin C Level MP:0011229: Akr1b1, Slc23a2, Slc23a1, Akr1a1, Rgn, GULOP
Abnormal Vomer Bone Morphology MP:0000098: Arl6, Dlx5, Chuk, Hyal2, Tbx22, Gsc, Loxl3
Abnormal White Fat Cell Differentation MP:0011169: Arhgef11, Prdx3, Ifrd1, Ifrd2, Insig1, Ffar4, Bscl2
Abnormal Zinc Homeostasis MP:0009615: Slc30a8, Slc30a7, Grn, Slc30a4, Slc30a3, Slc30a2, Slc39a5
Abnormal Zona Pellucida Morphology MP:0003696: C1galt1, Fetub, Ybx2, Zp1, Bmp15, Fads2
Absent Langerhans Cell MP:0008118: Csf1r, Tgfb1, Il34, Itgb6, Csf1, Cd207, Runx3
Absent Meibomian Glands MP:0006236: Eda, Edaradd, Adam17, Ppp1r13l, Ctnnb1, Twist2, Ash1l, Edar
Absent Rathke's Pouch MP:0011759: Bmp4, Pgap1, Hhex, Nog, Fgf10, Hesx1, Rpgrip1l, Fgfr2
Absent Schlemm's Canal MP:0004226: Bmp4, Adam17, Foxc1, Sh3pxd2b, Foxf2, Cyp1b1
Absent Wolffian Ducts MP:0009073: Ar, Aldh1a2, Greb1l, Wnt9b, Gata3, MORC2
Absent Alveolar Lamellar Bodies MP:0010814: Sftpb, Abca3, Abca12, Cited2, Nos3, Hsd11b1
Absent Amniotic Cavity MP:0012142: Nr5a2, Rad51, Rab10, Exoc4, Trim59, Exosc1
Absent Amniotic Folds MP:0001710: Becn1, Acvr1, Ctnnb1, Brca1, Prmt1, Nodal, Wnt3
Absent Anterior Visceral Endoderm MP:0012159: Bptf, Med12, Dab2, Gdf3, Ino80, Pknox1, Chd1
Absent Brachial Lymph Nodes MP:0009628: Cxcl13, Ltb, Cxcr5, Lta, Tnf, Nfkb2
Absent Brain Internal Capsule MP:0008129: Fzd3, Islr2, Rpgrip1l, Ttl, Celsr3, Fbxo45, Psph
